Transcription factor: IRF4 (interferon regulatory factor 4)
Species: Homo sapiens
Database: ChEA3 tissue library, hematopoietic
Content: genes co-expressed with the factor in samples of this tissue

Co-expressed genes (300):
HECTD1, RP11-640N20.1, RP11-471L13.3, IGLJ1, TTC21A, E2F5, IGKJ2, HRK, IGKJ1, RP11-433O3.1, ZNF776, IGKJ3, IGKJ5, MAP2K4, RP11-123M21.2, RP11-777B9.4, CD79B, CLASP1, SATB1, PAK1, ZNF852, ZBED10P, APBB2, RASAL1, KCTD18,
RGPD8, MZT1, ISG20, RP11-83M16.3, AIFM2, AC254788.1, ZNF454, SYT8, RUFY2, PDZK1, ADARB1, ZNF530, SYVN1, POLR2J4, RPL35AP33, RP11-1109M24.7, ANKRD65, IGKJ4, NOL9, PRKCB, RP11-141C7.2, OSGIN1, TSSK2, RP11-18O11.2, CRYGS,
NUBP1, SLC25A16, RGS17, CLEC17A, SHROOM2P1, AC006994.1, KANK2, GAB3, SNX30, EZR, NOSTRIN, TMC3, CCNYL2, KHDRBS3, PPP4R1, THUMPD1, KLHL14, ZNF805, ARPC2, RP11-75L1.2, HDHD2, NT5DC1, AZIN1, RP11-367J7.4, RPL4P6,
CTXND1, AC254560.1, S1PR1, AOC4P, DDX60L, CMTM7, AC005300.5, PPP1R3F, RUBCNL, RCBTB1, MS4A4E, PGBD1, TNFRSF13C, CLEC2D, RPL12P48, PITPNM2, HMGN3, IGLL5, PPP1R3G, PCDHB11, BCL7A, DPY19L2P2, B4GALT1, BMS1, IGLC1,
DNAJB7, ITPA, LIN52, NKTR, MAN2A1, TSPYL2, RP11-712B9.6, CCDC28A, ARGLU1, SERTAD3, VPS26A, DTX1, CEP250, IKZF3, NIBAN3, RPL36AP41, BCAS3, L3MBTL3, PHB1P15, ZNF106, SYF2, CCDC27, ALG3P1, BMS1P16, TMEM106A,
ARSL, MPHOSPH10, QDPR, SSR2, XKR4, PIK3C2B, BACH2, UGT2B17, NLRC3, RP11-574M7.2, SESN3, PGAM5, FAM74A4, IGHM, RP11-672L10.5, UTS2R, TCEA2, MAPT, PLEKHG5, PIMREG, CUBNP3, CCDC191, SCNN1B, POLR2J2, AC013470.8,
ASH2LP1, FERP1, GIPC1, UBE2QL1, CCDC38, RP11-451G4.2, THG1L, HCN1, GLT8D1, IGLV2-14, ABL2, BBLN, SLC12A8, CLN5, WDR48, DRC7, NLRP7, BHLHA15, AC004381.8, ITGB7, TRAM1, IGLV3-7, SNTB2, OR5F2P, HYDIN,
MRPL9P1, BCL7B, GPR34, RP11-407A16.1, ACSM1, ZNF154, IGLV2-11, AC093063.2, MTMR1, TXNDC5, YPEL3, SP110, TUT7, RNF186, IQCE, BMS1P11, ZNF526, PAX5, LTK, ZBTB18, FAM8A4P, CUBN, MZB1, PRKCG, SARDH,
HSPH1, PPP1R12A, KCNN3, RBBP6, CACNA1G, RP11-505K9.4, ADAM23, ZFR, RAPGEF5, ARFIP1, CCDC71, POU2AF1, HYAL1, PLEKHA2, ZNF597, COLEC11, FAM171A2, VAPB, TNFRSF17, SLC25A6P2, RP4-668E10.2, SPIB, UBXN4, CYB5B, HIP1R,
CDC25B, RPL17P3, RP11-347C12.3, IGKV2OR2-10, HERPUD1, OR5K1, CLEC4M, MTND5P19, PTPRD, BTG1, IGHV4-55, AFF3, GPR132, KB-1562D12.2, NOXA1, FAM32BP, TADA2B, FAM184B, ZNF18, ATP5PDP4, ALPK2, DYDC2, AGGF1P3, E2F3P2, MEI1,
HERC6, CD79A, TCF3, AC005086.2, CTNNA2, DNAJC14, ERN1, MINDY4, AJAP1, TRIM55, MGC2752, PCP4, RNF122, YWHAQP5, CEMIP, IGHV4-31, KYNUP2, RAP2C, TCEA1P2, CCDC54, COX10, IL12B, CREG2, NPM1P51, CH17-60O17.5,
NCOR1, RP11-34E5.4, SLAMF7, ANKRD13C, HIGD1A, CHST15, KLF8, ARRDC5, SIT1, ASAH2B, PARM1, SEL1L, NCOA3, WDR72, VPREB3, TCF4, CD19, AEBP1, USP49, IGLV3-9, KCNC2, ABCA1, TMEM170A, LOC440461, AC007000.10
